Organism: Homo sapiens
Source: miEAA, GO Annotations indirect mature (part 2 of 2)

microRNAs, continued:
hsa-miR-4724-3p, hsa-miR-4724-5p, hsa-miR-4725-3p, hsa-miR-4726-3p, hsa-miR-4726-5p, hsa-miR-4727-3p, hsa-miR-4727-5p, hsa-miR-4728-3p, hsa-miR-4728-5p, hsa-miR-4729, hsa-miR-4731-3p, hsa-miR-4731-5p, hsa-miR-4732-5p, hsa-miR-4733-3p, hsa-miR-4733-5p, hsa-miR-4735-3p, hsa-miR-4735-5p, hsa-miR-4736, hsa-miR-4738-3p, hsa-miR-4739, hsa-miR-4740-3p, hsa-miR-4740-5p, hsa-miR-4742-3p, hsa-miR-4742-5p, hsa-miR-4745-5p,
hsa-miR-4746-3p, hsa-miR-4747-5p, hsa-miR-4749-3p, hsa-miR-4749-5p, hsa-miR-4750-3p, hsa-miR-4752, hsa-miR-4753-3p, hsa-miR-4753-5p, hsa-miR-4755-3p, hsa-miR-4755-5p, hsa-miR-4756-3p, hsa-miR-4756-5p, hsa-miR-4757-5p, hsa-miR-4758-3p, hsa-miR-4758-5p, hsa-miR-4760-3p, hsa-miR-4760-5p, hsa-miR-4761-5p, hsa-miR-4762-3p, hsa-miR-4762-5p, hsa-miR-4763-3p, hsa-miR-4763-5p, hsa-miR-4764-3p, hsa-miR-4764-5p, hsa-miR-4765,
hsa-miR-4766-5p, hsa-miR-4767, hsa-miR-4768-3p, hsa-miR-4768-5p, hsa-miR-4769-3p, hsa-miR-4769-5p, hsa-miR-4770, hsa-miR-4772-3p, hsa-miR-4773, hsa-miR-4774-3p, hsa-miR-4774-5p, hsa-miR-4775, hsa-miR-4776-3p, hsa-miR-4777-3p, hsa-miR-4777-5p, hsa-miR-4778-3p, hsa-miR-4779, hsa-miR-4780, hsa-miR-4781-3p, hsa-miR-4781-5p, hsa-miR-4782-3p, hsa-miR-4782-5p, hsa-miR-4784, hsa-miR-4786-3p, hsa-miR-4786-5p,
hsa-miR-4787-5p, hsa-miR-4788, hsa-miR-4789-3p, hsa-miR-4789-5p, hsa-miR-4790-3p, hsa-miR-4790-5p, hsa-miR-4791, hsa-miR-4793-3p, hsa-miR-4793-5p, hsa-miR-4794, hsa-miR-4795-3p, hsa-miR-4795-5p, hsa-miR-4796-3p, hsa-miR-4796-5p, hsa-miR-4797-5p, hsa-miR-4799-3p, hsa-miR-4799-5p, hsa-miR-4801, hsa-miR-4802-3p, hsa-miR-4803, hsa-miR-483-3p, hsa-miR-483-5p, hsa-miR-484, hsa-miR-485-3p, hsa-miR-485-5p,
hsa-miR-486-3p, hsa-miR-486-5p, hsa-miR-487a-3p, hsa-miR-488-3p, hsa-miR-489-3p, hsa-miR-490-5p, hsa-miR-491-3p, hsa-miR-491-5p, hsa-miR-492, hsa-miR-493-3p, hsa-miR-493-5p, hsa-miR-494-3p, hsa-miR-494-5p, hsa-miR-495-3p, hsa-miR-496, hsa-miR-497-3p, hsa-miR-497-5p, hsa-miR-498-5p, hsa-miR-4999-3p, hsa-miR-4999-5p, hsa-miR-499a-3p, hsa-miR-499b-3p, hsa-miR-499b-5p, hsa-miR-5000-5p, hsa-miR-5001-5p,
hsa-miR-5002-3p, hsa-miR-5002-5p, hsa-miR-5003-3p, hsa-miR-5003-5p, hsa-miR-5004-3p, hsa-miR-5006-3p, hsa-miR-5006-5p, hsa-miR-5007-3p, hsa-miR-5007-5p, hsa-miR-5008-5p, hsa-miR-5009-3p, hsa-miR-500a-5p, hsa-miR-500b-3p, hsa-miR-500b-5p, hsa-miR-501-5p, hsa-miR-5010-3p, hsa-miR-5010-5p, hsa-miR-5011-3p, hsa-miR-5011-5p, hsa-miR-502-5p, hsa-miR-503-3p, hsa-miR-503-5p, hsa-miR-504-3p, hsa-miR-504-5p, hsa-miR-5047,
hsa-miR-505-3p, hsa-miR-505-5p, hsa-miR-506-3p, hsa-miR-508-3p, hsa-miR-508-5p, hsa-miR-5087, hsa-miR-5088-3p, hsa-miR-5088-5p, hsa-miR-5089-5p, hsa-miR-5090, hsa-miR-5093, hsa-miR-5094, hsa-miR-510-3p, hsa-miR-510-5p, hsa-miR-5100, hsa-miR-511-3p, hsa-miR-511-5p, hsa-miR-512-3p, hsa-miR-512-5p, hsa-miR-513a-3p, hsa-miR-513a-5p, hsa-miR-513b-3p, hsa-miR-513b-5p, hsa-miR-513c-3p, hsa-miR-514a-3p,
hsa-miR-514b-3p, hsa-miR-515-5p, hsa-miR-516a-5p, hsa-miR-516b-5p, hsa-miR-5186, hsa-miR-5187-5p, hsa-miR-5189-3p, hsa-miR-5189-5p, hsa-miR-518a-3p, hsa-miR-518a-5p, hsa-miR-518b, hsa-miR-518c-3p, hsa-miR-518c-5p, hsa-miR-518d-3p, hsa-miR-518d-5p, hsa-miR-518e-3p, hsa-miR-518e-5p, hsa-miR-518f-3p, hsa-miR-518f-5p, hsa-miR-5190, hsa-miR-5191, hsa-miR-5192, hsa-miR-5193, hsa-miR-5194, hsa-miR-5195-5p,
hsa-miR-5196-5p, hsa-miR-5197-3p, hsa-miR-5197-5p, hsa-miR-519a-3p, hsa-miR-519a-5p, hsa-miR-519b-3p, hsa-miR-519b-5p, hsa-miR-519c-3p, hsa-miR-519c-5p, hsa-miR-519d-3p, hsa-miR-519d-5p, hsa-miR-519e-5p, hsa-miR-520a-3p, hsa-miR-520a-5p, hsa-miR-520b-3p, hsa-miR-520c-3p, hsa-miR-520c-5p, hsa-miR-520d-3p, hsa-miR-520d-5p, hsa-miR-520e-3p, hsa-miR-520f-3p, hsa-miR-520g-3p, hsa-miR-520h, hsa-miR-521, hsa-miR-522-3p,
hsa-miR-522-5p, hsa-miR-523-5p, hsa-miR-524-5p, hsa-miR-525-5p, hsa-miR-526a-5p, hsa-miR-526b-3p, hsa-miR-526b-5p, hsa-miR-527, hsa-miR-532-3p, hsa-miR-532-5p, hsa-miR-539-3p, hsa-miR-539-5p, hsa-miR-541-3p, hsa-miR-541-5p, hsa-miR-542-3p, hsa-miR-542-5p, hsa-miR-543, hsa-miR-544a, hsa-miR-544b, hsa-miR-545-3p, hsa-miR-545-5p, hsa-miR-548a-3p, hsa-miR-548a-5p, hsa-miR-548aa, hsa-miR-548ab,
hsa-miR-548ac, hsa-miR-548ad-5p, hsa-miR-548ae-3p, hsa-miR-548ae-5p, hsa-miR-548ag, hsa-miR-548ah-3p, hsa-miR-548ah-5p, hsa-miR-548ai, hsa-miR-548aj-3p, hsa-miR-548aj-5p, hsa-miR-548ak, hsa-miR-548am-3p, hsa-miR-548am-5p, hsa-miR-548an, hsa-miR-548ao-5p, hsa-miR-548ap-3p, hsa-miR-548ap-5p, hsa-miR-548aq-3p, hsa-miR-548aq-5p, hsa-miR-548ar-3p, hsa-miR-548ar-5p, hsa-miR-548as-3p, hsa-miR-548as-5p, hsa-miR-548at-5p, hsa-miR-548au-3p,
hsa-miR-548au-5p, hsa-miR-548av-3p, hsa-miR-548av-5p, hsa-miR-548aw, hsa-miR-548ax, hsa-miR-548ay-5p, hsa-miR-548az-3p, hsa-miR-548az-5p, hsa-miR-548b-3p, hsa-miR-548b-5p, hsa-miR-548ba, hsa-miR-548bb-3p, hsa-miR-548bb-5p, hsa-miR-548c-3p, hsa-miR-548c-5p, hsa-miR-548d-3p, hsa-miR-548d-5p, hsa-miR-548e-3p, hsa-miR-548e-5p, hsa-miR-548f-3p, hsa-miR-548f-5p, hsa-miR-548g-3p, hsa-miR-548g-5p, hsa-miR-548h-3p, hsa-miR-548h-5p,
hsa-miR-548i, hsa-miR-548j-3p, hsa-miR-548j-5p, hsa-miR-548k, hsa-miR-548l, hsa-miR-548m, hsa-miR-548n, hsa-miR-548o-3p, hsa-miR-548o-5p, hsa-miR-548p, hsa-miR-548q, hsa-miR-548s, hsa-miR-548t-3p, hsa-miR-548t-5p, hsa-miR-548u, hsa-miR-548w, hsa-miR-548x-3p, hsa-miR-548x-5p, hsa-miR-548y, hsa-miR-548z, hsa-miR-550a-3p, hsa-miR-550b-2-5p, hsa-miR-551b-5p, hsa-miR-552-3p, hsa-miR-552-5p,
hsa-miR-555, hsa-miR-556-5p, hsa-miR-5571-5p, hsa-miR-5572, hsa-miR-5579-3p, hsa-miR-5579-5p, hsa-miR-558, hsa-miR-5580-3p, hsa-miR-5580-5p, hsa-miR-5581-3p, hsa-miR-5581-5p, hsa-miR-5582-3p, hsa-miR-5582-5p, hsa-miR-5583-5p, hsa-miR-5584-3p, hsa-miR-5584-5p, hsa-miR-5585-3p, hsa-miR-5585-5p, hsa-miR-5586-3p, hsa-miR-5588-3p, hsa-miR-5588-5p, hsa-miR-5589-3p, hsa-miR-5589-5p, hsa-miR-559, hsa-miR-5590-3p,
hsa-miR-5590-5p, hsa-miR-5591-5p, hsa-miR-561-3p, hsa-miR-562, hsa-miR-564, hsa-miR-567, hsa-miR-5680, hsa-miR-5681a, hsa-miR-5682, hsa-miR-5683, hsa-miR-5684, hsa-miR-5685, hsa-miR-5688, hsa-miR-5690, hsa-miR-5691, hsa-miR-5692a, hsa-miR-5692b, hsa-miR-5692c, hsa-miR-5693, hsa-miR-5694, hsa-miR-5695, hsa-miR-5696, hsa-miR-5697, hsa-miR-5698, hsa-miR-5699-3p,
hsa-miR-5699-5p, hsa-miR-570-3p, hsa-miR-570-5p, hsa-miR-5700, hsa-miR-5702, hsa-miR-5703, hsa-miR-5704, hsa-miR-5706, hsa-miR-571, hsa-miR-572, hsa-miR-573, hsa-miR-574-3p, hsa-miR-574-5p, hsa-miR-575, hsa-miR-576-3p, hsa-miR-576-5p, hsa-miR-577, hsa-miR-578, hsa-miR-5787, hsa-miR-579-3p, hsa-miR-580-3p, hsa-miR-580-5p, hsa-miR-582-3p, hsa-miR-582-5p, hsa-miR-583,
hsa-miR-584-3p, hsa-miR-584-5p, hsa-miR-585-5p, hsa-miR-586, hsa-miR-587, hsa-miR-588, hsa-miR-589-3p, hsa-miR-590-3p, hsa-miR-590-5p, hsa-miR-592, hsa-miR-593-3p, hsa-miR-593-5p, hsa-miR-595, hsa-miR-596, hsa-miR-597-5p, hsa-miR-598-3p, hsa-miR-599, hsa-miR-600, hsa-miR-602, hsa-miR-603, hsa-miR-605-3p, hsa-miR-605-5p, hsa-miR-606, hsa-miR-607, hsa-miR-6073,
hsa-miR-6074, hsa-miR-6075, hsa-miR-6076, hsa-miR-6077, hsa-miR-6078, hsa-miR-6079, hsa-miR-608, hsa-miR-6080, hsa-miR-6081, hsa-miR-6082, hsa-miR-6083, hsa-miR-6085, hsa-miR-6086, hsa-miR-6088, hsa-miR-6089, hsa-miR-609, hsa-miR-6090, hsa-miR-610, hsa-miR-612, hsa-miR-6124, hsa-miR-6126, hsa-miR-6127, hsa-miR-6128, hsa-miR-6129, hsa-miR-613,
hsa-miR-6130, hsa-miR-6131, hsa-miR-6132, hsa-miR-6133, hsa-miR-6134, hsa-miR-615-3p, hsa-miR-616-5p, hsa-miR-618, hsa-miR-619-3p, hsa-miR-619-5p, hsa-miR-620, hsa-miR-622, hsa-miR-623, hsa-miR-624-3p, hsa-miR-624-5p, hsa-miR-625-3p, hsa-miR-625-5p, hsa-miR-626, hsa-miR-627-3p, hsa-miR-627-5p, hsa-miR-629-3p, hsa-miR-629-5p, hsa-miR-630, hsa-miR-631, hsa-miR-633,
hsa-miR-634, hsa-miR-635, hsa-miR-636, hsa-miR-637, hsa-miR-638, hsa-miR-640, hsa-miR-641, hsa-miR-642a-3p, hsa-miR-642b-3p, hsa-miR-644a, hsa-miR-646, hsa-miR-647, hsa-miR-648, hsa-miR-649, hsa-miR-6499-3p, hsa-miR-6499-5p, hsa-miR-650, hsa-miR-6500-3p, hsa-miR-6500-5p, hsa-miR-6501-3p, hsa-miR-6501-5p, hsa-miR-6502-3p, hsa-miR-6504-3p, hsa-miR-6504-5p, hsa-miR-6506-5p,
hsa-miR-6507-3p, hsa-miR-6507-5p, hsa-miR-6508-3p, hsa-miR-6508-5p, hsa-miR-6509-3p, hsa-miR-651-3p, hsa-miR-651-5p, hsa-miR-6510-5p, hsa-miR-6511a-3p, hsa-miR-6511a-5p, hsa-miR-6511b-3p, hsa-miR-6512-3p, hsa-miR-6512-5p, hsa-miR-6513-3p, hsa-miR-6513-5p, hsa-miR-6514-3p, hsa-miR-6514-5p, hsa-miR-6515-3p, hsa-miR-6515-5p, hsa-miR-6516-3p, hsa-miR-6516-5p, hsa-miR-652-3p, hsa-miR-652-5p, hsa-miR-653-5p, hsa-miR-654-3p,
hsa-miR-654-5p, hsa-miR-655-5p, hsa-miR-656-3p, hsa-miR-657, hsa-miR-658, hsa-miR-659-3p, hsa-miR-660-3p, hsa-miR-661, hsa-miR-663a, hsa-miR-663b, hsa-miR-664a-3p, hsa-miR-664a-5p, hsa-miR-664b-3p, hsa-miR-665, hsa-miR-670-3p, hsa-miR-671-5p, hsa-miR-6715b-5p, hsa-miR-6716-3p, hsa-miR-6716-5p, hsa-miR-6719-3p, hsa-miR-6720-3p, hsa-miR-6720-5p, hsa-miR-6721-5p, hsa-miR-6722-3p, hsa-miR-6722-5p,
hsa-miR-6724-5p, hsa-miR-6726-5p, hsa-miR-6727-3p, hsa-miR-6727-5p, hsa-miR-6728-3p, hsa-miR-6729-3p, hsa-miR-6730-3p, hsa-miR-6730-5p, hsa-miR-6731-3p, hsa-miR-6731-5p, hsa-miR-6732-3p, hsa-miR-6732-5p, hsa-miR-6733-3p, hsa-miR-6733-5p, hsa-miR-6734-3p, hsa-miR-6734-5p, hsa-miR-6735-3p, hsa-miR-6735-5p, hsa-miR-6736-3p, hsa-miR-6736-5p, hsa-miR-6737-5p, hsa-miR-6738-5p, hsa-miR-6739-3p, hsa-miR-6739-5p, hsa-miR-6740-3p,
hsa-miR-6740-5p, hsa-miR-6741-3p, hsa-miR-6742-3p, hsa-miR-6742-5p, hsa-miR-6743-5p, hsa-miR-6744-3p, hsa-miR-6744-5p, hsa-miR-6745, hsa-miR-6746-3p, hsa-miR-6746-5p, hsa-miR-6747-3p, hsa-miR-6747-5p, hsa-miR-6748-5p, hsa-miR-6749-3p, hsa-miR-675-5p, hsa-miR-6750-3p, hsa-miR-6750-5p, hsa-miR-6751-3p, hsa-miR-6751-5p, hsa-miR-6752-3p, hsa-miR-6752-5p, hsa-miR-6754-3p, hsa-miR-6754-5p, hsa-miR-6755-3p, hsa-miR-6755-5p,
hsa-miR-6756-3p, hsa-miR-6756-5p, hsa-miR-6757-3p, hsa-miR-6757-5p, hsa-miR-6758-3p, hsa-miR-6758-5p, hsa-miR-6759-3p, hsa-miR-676-3p, hsa-miR-676-5p, hsa-miR-6760-3p, hsa-miR-6760-5p, hsa-miR-6763-5p, hsa-miR-6764-3p, hsa-miR-6764-5p, hsa-miR-6765-3p, hsa-miR-6765-5p, hsa-miR-6766-3p, hsa-miR-6766-5p, hsa-miR-6768-3p, hsa-miR-6768-5p, hsa-miR-6769a-5p, hsa-miR-6769b-5p, hsa-miR-6770-5p, hsa-miR-6771-3p, hsa-miR-6771-5p,
hsa-miR-6772-3p, hsa-miR-6772-5p, hsa-miR-6773-5p, hsa-miR-6774-5p, hsa-miR-6775-5p, hsa-miR-6776-3p, hsa-miR-6776-5p, hsa-miR-6777-5p, hsa-miR-6778-3p, hsa-miR-6778-5p, hsa-miR-6779-3p, hsa-miR-6779-5p, hsa-miR-6780a-3p, hsa-miR-6780a-5p, hsa-miR-6780b-3p, hsa-miR-6780b-5p, hsa-miR-6781-3p, hsa-miR-6782-3p, hsa-miR-6782-5p, hsa-miR-6783-3p, hsa-miR-6783-5p, hsa-miR-6784-3p, hsa-miR-6784-5p, hsa-miR-6785-5p, hsa-miR-6787-3p,
hsa-miR-6787-5p, hsa-miR-6788-3p, hsa-miR-6788-5p, hsa-miR-6789-3p, hsa-miR-6789-5p, hsa-miR-6790-3p, hsa-miR-6791-3p, hsa-miR-6791-5p, hsa-miR-6792-3p, hsa-miR-6793-3p, hsa-miR-6794-3p, hsa-miR-6794-5p, hsa-miR-6795-3p, hsa-miR-6795-5p, hsa-miR-6796-3p, hsa-miR-6796-5p, hsa-miR-6797-3p, hsa-miR-6797-5p, hsa-miR-6798-3p, hsa-miR-6798-5p, hsa-miR-6799-5p, hsa-miR-6800-5p, hsa-miR-6801-3p, hsa-miR-6802-3p, hsa-miR-6802-5p,
hsa-miR-6803-5p, hsa-miR-6804-3p, hsa-miR-6804-5p, hsa-miR-6805-3p, hsa-miR-6805-5p, hsa-miR-6806-3p, hsa-miR-6806-5p, hsa-miR-6807-5p, hsa-miR-6808-3p, hsa-miR-6808-5p, hsa-miR-6809-3p, hsa-miR-6809-5p, hsa-miR-6810-3p, hsa-miR-6810-5p, hsa-miR-6811-3p, hsa-miR-6812-5p, hsa-miR-6813-3p, hsa-miR-6813-5p, hsa-miR-6814-5p, hsa-miR-6815-5p, hsa-miR-6816-5p, hsa-miR-6817-3p, hsa-miR-6817-5p, hsa-miR-6818-3p, hsa-miR-6818-5p,
hsa-miR-6819-3p, hsa-miR-6819-5p, hsa-miR-6820-3p, hsa-miR-6820-5p, hsa-miR-6821-3p, hsa-miR-6822-3p, hsa-miR-6822-5p, hsa-miR-6823-5p, hsa-miR-6824-3p, hsa-miR-6824-5p, hsa-miR-6825-5p, hsa-miR-6826-3p, hsa-miR-6826-5p, hsa-miR-6827-3p, hsa-miR-6827-5p, hsa-miR-6828-5p, hsa-miR-6829-3p, hsa-miR-6830-3p, hsa-miR-6830-5p, hsa-miR-6831-5p, hsa-miR-6832-3p, hsa-miR-6832-5p, hsa-miR-6833-3p, hsa-miR-6833-5p, hsa-miR-6834-5p,
hsa-miR-6835-3p, hsa-miR-6835-5p, hsa-miR-6836-3p, hsa-miR-6836-5p, hsa-miR-6837-5p, hsa-miR-6838-3p, hsa-miR-6838-5p, hsa-miR-6839-3p, hsa-miR-6839-5p, hsa-miR-6840-3p, hsa-miR-6841-3p, hsa-miR-6841-5p, hsa-miR-6842-3p, hsa-miR-6842-5p, hsa-miR-6843-3p, hsa-miR-6844, hsa-miR-6845-3p, hsa-miR-6846-3p, hsa-miR-6846-5p, hsa-miR-6847-3p, hsa-miR-6847-5p, hsa-miR-6848-3p, hsa-miR-6848-5p, hsa-miR-6849-3p, hsa-miR-6849-5p,
hsa-miR-6850-3p, hsa-miR-6851-3p, hsa-miR-6851-5p, hsa-miR-6852-3p, hsa-miR-6852-5p, hsa-miR-6853-3p, hsa-miR-6853-5p, hsa-miR-6855-3p, hsa-miR-6855-5p, hsa-miR-6856-3p, hsa-miR-6856-5p, hsa-miR-6857-3p, hsa-miR-6857-5p, hsa-miR-6858-3p, hsa-miR-6858-5p, hsa-miR-6859-3p, hsa-miR-6859-5p, hsa-miR-6860, hsa-miR-6862-3p, hsa-miR-6862-5p, hsa-miR-6864-3p, hsa-miR-6864-5p, hsa-miR-6865-5p, hsa-miR-6866-3p, hsa-miR-6866-5p,
hsa-miR-6867-3p, hsa-miR-6867-5p, hsa-miR-6868-3p, hsa-miR-6868-5p, hsa-miR-6869-5p, hsa-miR-6870-3p, hsa-miR-6870-5p, hsa-miR-6871-3p, hsa-miR-6871-5p, hsa-miR-6872-3p, hsa-miR-6873-3p, hsa-miR-6873-5p, hsa-miR-6874-3p, hsa-miR-6874-5p, hsa-miR-6875-3p, hsa-miR-6875-5p, hsa-miR-6876-3p, hsa-miR-6876-5p, hsa-miR-6877-3p, hsa-miR-6877-5p, hsa-miR-6878-3p, hsa-miR-6878-5p, hsa-miR-6879-3p, hsa-miR-6879-5p, hsa-miR-6880-3p,
hsa-miR-6880-5p, hsa-miR-6881-3p, hsa-miR-6881-5p, hsa-miR-6882-3p, hsa-miR-6882-5p, hsa-miR-6883-3p, hsa-miR-6883-5p, hsa-miR-6884-3p, hsa-miR-6884-5p, hsa-miR-6885-3p, hsa-miR-6885-5p, hsa-miR-6886-3p, hsa-miR-6887-3p, hsa-miR-6887-5p, hsa-miR-6888-3p, hsa-miR-6888-5p, hsa-miR-6889-5p, hsa-miR-6890-3p, hsa-miR-6890-5p, hsa-miR-6891-5p, hsa-miR-6893-3p, hsa-miR-6893-5p, hsa-miR-6894-5p, hsa-miR-6895-3p, hsa-miR-6895-5p,
hsa-miR-7-1-3p, hsa-miR-7-2-3p, hsa-miR-7-5p, hsa-miR-708-5p, hsa-miR-7106-5p, hsa-miR-7107-5p, hsa-miR-7108-3p, hsa-miR-7108-5p, hsa-miR-7109-5p, hsa-miR-711, hsa-miR-7110-3p, hsa-miR-7110-5p, hsa-miR-7111-3p, hsa-miR-7111-5p, hsa-miR-7112-5p, hsa-miR-7113-3p, hsa-miR-7113-5p, hsa-miR-7114-3p, hsa-miR-7114-5p, hsa-miR-7150, hsa-miR-7151-3p, hsa-miR-7151-5p, hsa-miR-7153-3p, hsa-miR-7154-3p, hsa-miR-7155-3p,
hsa-miR-7155-5p, hsa-miR-7156-5p, hsa-miR-7157-5p, hsa-miR-7159-3p, hsa-miR-7159-5p, hsa-miR-7160-5p, hsa-miR-7161-3p, hsa-miR-7161-5p, hsa-miR-7162-3p, hsa-miR-718, hsa-miR-744-3p, hsa-miR-744-5p, hsa-miR-7515, hsa-miR-758-3p, hsa-miR-758-5p, hsa-miR-759, hsa-miR-760, hsa-miR-761, hsa-miR-762, hsa-miR-764, hsa-miR-765, hsa-miR-766-3p, hsa-miR-766-5p, hsa-miR-767-5p, hsa-miR-769-3p,
hsa-miR-769-5p, hsa-miR-770-5p, hsa-miR-7702, hsa-miR-7703, hsa-miR-7704, hsa-miR-7706, hsa-miR-7843-5p, hsa-miR-7844-5p, hsa-miR-7845-5p, hsa-miR-7847-3p, hsa-miR-7848-3p, hsa-miR-7851-3p, hsa-miR-7853-5p, hsa-miR-7854-3p, hsa-miR-7855-5p, hsa-miR-7856-5p, hsa-miR-7974, hsa-miR-7977, hsa-miR-7978, hsa-miR-8052, hsa-miR-8054, hsa-miR-8055, hsa-miR-8056, hsa-miR-8057, hsa-miR-8059,
hsa-miR-8060, hsa-miR-8061, hsa-miR-8062, hsa-miR-8063, hsa-miR-8064, hsa-miR-8065, hsa-miR-8066, hsa-miR-8067, hsa-miR-8068, hsa-miR-8070, hsa-miR-8071, hsa-miR-8072, hsa-miR-8073, hsa-miR-8075, hsa-miR-8076, hsa-miR-8079, hsa-miR-8080, hsa-miR-8081, hsa-miR-8082, hsa-miR-8084, hsa-miR-8085, hsa-miR-8087, hsa-miR-8089, hsa-miR-8485, hsa-miR-873-3p,
hsa-miR-873-5p, hsa-miR-874-3p, hsa-miR-874-5p, hsa-miR-875-3p, hsa-miR-876-3p, hsa-miR-876-5p, hsa-miR-877-3p, hsa-miR-877-5p, hsa-miR-885-3p, hsa-miR-887-3p, hsa-miR-887-5p, hsa-miR-888-5p, hsa-miR-889-3p, hsa-miR-889-5p, hsa-miR-890, hsa-miR-891a-3p, hsa-miR-891b, hsa-miR-892a, hsa-miR-892c-5p, hsa-miR-9-5p, hsa-miR-920, hsa-miR-921, hsa-miR-922, hsa-miR-924, hsa-miR-92a-1-5p,
hsa-miR-92a-2-5p, hsa-miR-92a-3p, hsa-miR-92b-3p, hsa-miR-92b-5p, hsa-miR-93-3p, hsa-miR-93-5p, hsa-miR-935, hsa-miR-937-3p, hsa-miR-937-5p, hsa-miR-939-3p, hsa-miR-939-5p, hsa-miR-940, hsa-miR-941, hsa-miR-942-3p, hsa-miR-942-5p, hsa-miR-943, hsa-miR-944, hsa-miR-95-5p, hsa-miR-9500, hsa-miR-96-5p, hsa-miR-98-3p, hsa-miR-98-5p, hsa-miR-99a-3p, hsa-miR-99a-5p, hsa-miR-99b-3p

microRNA set: protein stabilization (GO:0050821)
